KAT5 (lysine acetyltransferase 5)
Homo sapiens, TransmiR v3, ChIP-seq

Level 1: binding at a predicted promoter (3):
- hsa-mir-10396a
- hsa-mir-663a
- hsa-mir-3648-2

Level 2: binding at a promoter supported by high-throughput data (1):
hsa-mir-4485
